phosphatidylglycerol biosynthesis II (non-plastidic)
Mus musculus, MouseCyc, ConsensusPathDB

Genes (14):
- Agpat1 (1-acylglycerol-3-phosphate O-acyltransferase 1)
- Agpat2 (1-acylglycerol-3-phosphate O-acyltransferase 2)
- Agpat3 (1-acylglycerol-3-phosphate O-acyltransferase 3)
- Agpat4 (1-acylglycerol-3-phosphate O-acyltransferase 4)
- Agpat5 (1-acylglycerol-3-phosphate O-acyltransferase 5)
- Cds1 (CDP-diacylglycerol synthase 1)
- Cds2 (CDP-diacylglycerol synthase 2)
- Gpam (glycerol-3-phosphate acyltransferase, mitochondrial)
- Gpat2 (glycerol-3-phosphate acyltransferase 2, mitochondrial)
- Gpat3 (glycerol-3-phosphate acyltransferase 3)
- Gpat4 (glycerol-3-phosphate acyltransferase 4)
- Lclat1 (lysocardiolipin acyltransferase 1)
- Lpcat4 (lysophosphatidylcholine acyltransferase 4)
- Pgs1 (phosphatidylglycerophosphate synthase 1)
